Organism: Rattus norvegicus
Source: Gene Ontology annotations
Aspect: cellular component
Evidence codes: IBA biological aspect of ancestor; IDA direct assay; IEA electronic annotation; ISO sequence orthology; ISS sequence or structural similarity

Genes annotated directly (18):
- Ank1 (ankyrin 1): located in, IDA PMID:12631729; IDA PMID:17012262; IDA PMID:9024692
- Ank2 (ankyrin 2): located in, ISO
- Cryab (crystallin, alpha B): located in, IDA PMID:9396443
- Fhl2 (four and a half LIM domains 2): located in, IDA PMID:11062252
- Hspb1 (heat shock protein family B (small) member 1): located in, IDA PMID:9396443
- Klhl41 (kelch-like family member 41): is active in, IBA | located in, ISS; IEA; ISO
- Lmod2 (leiomodin 2): colocalizes with, IDA PMID:18403713; IBA | located in, IEA; ISO
- Lmod3 (leiomodin 3): is active in, IBA | located in, IEA; ISO
- Myom1 (myomesin 1): is active in, IBA | located in, IEA; ISO
- Myom3 (myomesin 3): is active in, IBA | located in, IEA; ISO
- Obscn (obscurin, cytoskeletal calmodulin and titin-interacting RhoGEF): is active in, IBA | located in, IDA PMID:12631729; IDA PMID:16625317; ISO
- Ppp2r5a (protein phosphatase 2, regulatory subunit B', alpha): located in, IEA; ISO
- S100a1 (S100 calcium binding protein A1): located in, IDA PMID:11156445
- Smpx (small muscle protein, X-linked): is active in, IBA | located in, ISO
- Smtnl1 (smoothelin-like 1): located in, ISO
- Sptbn1 (spectrin, beta, non-erythrocytic 1): located in, IEA; ISO
- Trim63 (tripartite motif containing 63): located in, ISS; IEA; ISO
- Ttn (titin): located in, IEA; ISO

Genes annotated directly: is active in, IBA (4):
Mybpc3, Mybpc2, Mybph, Mybpc1

Genes annotated directly: located in, IEA (6):
- Aldoa (aldolase, fructose-bisphosphate A)
- Bbs5 (Bardet-Biedl syndrome 5)
- Cmya5 (cardiomyopathy associated 5)
- Lrrc39 (leucine rich repeat containing 39)
- Myom2 (myomesin 2)
- Nbr1 (NBR1, autophagy cargo receptor)

GO term: M band
The midline of aligned thick filaments in a sarcomere; location of specific proteins that link thick filaments. Depending on muscle type the M band consists of different numbers of M lines.
Identifier: GO:0031430
Synonyms: M disc; mesophragma
Parent terms: is a cellular anatomical structure; part of A band
